microRNA set: Syt12
Species: Mus musculus
Database: miEAA, miRTarBase mature

microRNAs (9):
mmu-miR-709, mmu-miR-298-5p, mmu-miR-1199-5p, mmu-miR-329-3p, mmu-miR-466i-3p, mmu-miR-323-5p, mmu-miR-362-3p, mmu-miR-5135, mmu-miR-338-3p
